# sodium:chloride symporter activity

Organism: Rattus norvegicus
Source: Gene Ontology annotations
Aspect: molecular function
Evidence codes: IDA direct assay; IEA electronic annotation; IMP mutant phenotype; ISO sequence orthology

Enables the transfer of a solute or solutes from one side of a membrane to the other according to the reaction: Na+(out) + Cl-(out) = Na+(in) + Cl-(in).

Genes annotated directly (3):
- Slc6a1 (solute carrier family 6 member 1): enables, ISO
- Slc6a2 (solute carrier family 6 member 2): enables, IEA
- Slc12a3 (solute carrier family 12 member 3): enables, IDA PMID:10894798; IDA PMID:16624820; IMP PMID:8021284; IEA; 1 more

Further genes annotated to more specific terms (14):
- Slc6a6 (solute carrier family 6 member 6)
- Slc6a3 (solute carrier family 6 member 3)
- Slc12a2 (solute carrier family 12 member 2)
- Slc6a11 (solute carrier family 6 member 11)
- Slc6a12 (solute carrier family 6 member 12)
- Slc22a3 (solute carrier family 22 member 3)
- Slc6a13 (solute carrier family 6 member 13)
- Slc22a1 (solute carrier family 22 member 1)
- Slc12a1 (solute carrier family 12 member 1)
- Slc6a4 (solute carrier family 6 member 4)
- Slc18a2 (solute carrier family 18 member A2)
- Slc18a1 (solute carrier family 18 member A1)
- Slc6a18 (solute carrier family 6 member 18)
- Slc6a8 (solute carrier family 6 member 8)

Identifier: GO:0015378
Parent terms: is a monoatomic anion:sodium symporter activity; is a chloride:monoatomic cation symporter activity
Child terms with annotated genes: dopamine:sodium symporter activity (4); gamma-aminobutyric acid:sodium:chloride symporter activity (6); norepinephrine:sodium symporter activity (3); serotonin:sodium:chloride symporter activity (3); sodium:potassium:chloride symporter activity (3); glycine betaine:sodium:chloride symporter activity (1); neutral L-amino acid:sodium:chloride symporter activity (1); sodium:ammonium:chloride symporter activity (1)
